membrane protein proteolysis
Rattus norvegicus, Gene Ontology annotations

The proteolytic cleavage of a transmembrane protein leading to the release of its intracellular or ecto-domains.

Identifier: GO:0033619
Parent terms: is a proteolysis
Child terms with annotated genes: membrane protein ectodomain proteolysis (24); membrane protein intracellular domain proteolysis (14)
Aspect: biological process
Evidence codes: IBA biological aspect of ancestor; IEA electronic annotation; ISO sequence orthology; ISS sequence or structural similarity

Genes annotated directly (5):
- Ctsh (cathepsin H): involved in, ISS; IEA; ISO
- Cwh43 (cell wall biogenesis 43 C-terminal homolog): acts upstream of or within, ISO
- Rhbdd1 (rhomboid domain containing 1): involved in, IEA; ISO; ISS PMID:18953687; ISS PMID:22624035
- Sppl2b (signal peptide peptidase-like 2B): involved in, ISS; IBA; ISO
- Sppl2c (signal peptide peptidase like 2C): involved in, IBA

Genes annotated directly: involved in, IEA; ISO (5):
- Afg3l2 (AFG3 like matrix AAA peptidase subunit 2)
- Clpp (caseinolytic mitochondrial matrix peptidase proteolytic subunit)
- Napsa (napsin A aspartic peptidase)
- Sppl2a (signal peptide peptidase-like 2A)
- Tmprss6 (transmembrane serine protease 6)

Genes annotated directly: involved in, ISO (4):
- Hm13 (histocompatibility minor 13)
- Parl (presenilin associated, rhomboid-like)
- Ret (ret proto-oncogene)
- Sppl3 (signal peptide peptidase like 3)

Further genes annotated to more specific terms (24):
Adam10, Adam17, Adam19, Adam9, Aph1a, Aph1b, Bace1, Bace2, Dag1, Erap1, Mbtps1, Mbtps2, Mmp7, Myh9, Ncstn, P2rx7, Prkcq, Prtn3, Psen1, Psen2, Psenen, Rbmx, Rbmxl1, Tgfb1
